cfa-miR-1343
Canis lupus familiaris, miRDB v6.0

Method: targets predicted by MirTarget, scored from 50 to 100; a score above 80 is most likely real

Predicted targets, score 80 to 90 (51):
- KHDRBS1 (KH RNA binding domain containing, signal transduction associated 1)
- PCBD1 (pterin-4 alpha-carbinolamine dehydratase 1)
- AHCYL2 (adenosylhomocysteinase like 2)
- TMEM127 (transmembrane protein 127)
- SRRM1 (serine and arginine repetitive matrix 1)
- BMAL2 (basic helix-loop-helix ARNT like 2)
- CLDN4 (claudin 4)
- TRIM35 (tripartite motif containing 35)
- MTUS2 (microtubule associated scaffold protein 2)
- GPATCH2L (G-patch domain containing 2 like)
- NFASC (neurofascin)
- NCALD (neurocalcin delta)
- PRKRIP1 (PRKR interacting protein 1)
- COL4A5 (collagen type IV alpha 5 chain)
- DUSP7 (dual specificity phosphatase 7)
- PPP2R2C (protein phosphatase 2 regulatory subunit Bgamma)
- LRRC8E (leucine rich repeat containing 8 VRAC subunit E)
- TMEM119 (transmembrane protein 119)
- ERBB3 (erb-b2 receptor tyrosine kinase 3)
- IPO8 (importin 8)
- AGT (angiotensinogen)
- RBM14 (RNA binding motif protein 14)
- GRIP2 (glutamate receptor interacting protein 2)
- VAPB (VAMP associated protein B and C)
- BLMH (bleomycin hydrolase)
- SMC3 (structural maintenance of chromosomes 3)
- RIMS3 (regulating synaptic membrane exocytosis 3)
- GRM7 (glutamate metabotropic receptor 7)
- SPTLC2 (serine palmitoyltransferase long chain base subunit 2)
- PYROXD2 (pyridine nucleotide-disulphide oxidoreductase domain 2)
- EBF2 (EBF transcription factor 2)
- CNOT9 (CCR4-NOT transcription complex subunit 9)
- FBXO42 (F-box protein 42)
- KBTBD2 (kelch repeat and BTB domain containing 2)
- HOXB5 (homeobox B5)
- RLIM (ring finger protein, LIM domain interacting)
- SLC7A6 (solute carrier family 7 member 6)
- EIF5B (eukaryotic translation initiation factor 5B)
- CHEK2 (checkpoint kinase 2)
- FAM156A (family with sequence similarity 156 member A)
- MAU2 (MAU2 sister chromatid cohesion factor)
- FSCN1 (fascin actin-bundling protein 1)
- ERF (ETS2 repressor factor)
- PHB2 (prohibitin 2)
- CRTAP (cartilage associated protein)
- TRIP4 (thyroid hormone receptor interactor 4)
- HYCC2 (hyccin PI4KA lipid kinase complex subunit 2)
- FSD2 (fibronectin type III and SPRY domain containing 2)
- LZTS1 (leucine zipper tumor suppressor 1)
- CACNB1 (calcium voltage-gated channel auxiliary subunit beta 1)
- DDI1 (DNA damage inducible 1 homolog 1)

Predicted targets, score 90 to 100 (21):
SMCHD1 TOB2 FNIP2 TTLL6 ATXN7L3 UBE3B LDLRAP1 SPRED1 STK4 RPL7L1 GEMIN7 DRG2 MTF1 IRAK2 KIAA2013 LRRC8A PLXDC2 AMN1 PTPN4 LARGE1 LASP1

Transcript models since retired from RefSeq, score 80 or more (123):
- XM_005642219
- XM_005636391
- XM_014108851
- XM_005618257
- XM_005633456
- XM_541839
- XM_014119426
- XM_005620641
- XM_005636340
- XM_014122632
- XM_541002
- XM_540229
- XM_014107385
- XM_014108706
- XM_014119984
- XM_005637542
- XM_014107380
- XM_005628711
- XM_014118780
- XM_543225
- XM_005617793
- XM_014121691
- XM_005626085
- XM_003435384
- XM_531751
- XM_005642211
- XM_005636139
- XM_014107382
- XM_014107381
- XM_014111039
- XM_005637001
- XM_545688
- XM_539508
- XM_014121942
- XM_014118782
- XM_005625264
- XM_014108100
- XM_546261
- XM_005631906
- XM_014117881
- XM_005640969
- XM_005618256
- XM_014107387
- XM_014108099
- XM_005642208
- XM_003435383
- XM_014118552
- XM_005642217
- XM_014121426
- XM_014118778
- XM_014118779
- XM_014109056
- XM_005636141
- XM_546969
- XM_005642216
- XM_014116429
- XM_014121692
- XM_014106593
- XM_005630389
- XM_005638027
- XM_005636142
- XM_543149
- XM_014107386
- XM_005642214
- XM_005617934
- XM_014112316
- XM_014108628
- XM_014118776
- XM_005636390
- XM_005624573
- XM_005636140
- XM_014122608
- XM_005621075
- XM_844201
- XM_014107589
- XM_014118783
- XM_538813
- XM_014118774
- XM_005632416
- XM_014109528
- XM_005640970
- XM_849386
- XM_014110552
- XM_014119011
- XM_541539
- XM_014108124
- XM_014112064
- XM_546801
- XM_005632109
- XM_014110551
- XM_005635502
- XM_005617791
- XM_005627837
- XM_005617918
- XM_014122609
- XM_014111041
- XM_005620793
- XM_014119266
- XM_005621073
- XM_014107384
- XM_005618261
- XM_005635496
- XM_005630916
- XM_005642209
- XM_014117454
- XM_014118781
- XM_014111623
- XM_014118775
- XM_014107559
- XM_005636138
- XM_014112062
- XM_014114060
- XM_532288
- XM_014107379
- XM_843931
- XM_014110544
- XM_014114230
- XM_005617790
- XM_014112061
- XM_005628873
- XM_005629384
- XM_014118777
- XM_014121941
